Relations of Homo sapiens NDUFAF6 in curated interaction databases, through Pathway Commons

NDUFAF6 interacts with FOXA1 (BioGRID) [PMID 30572598]; FSTL1 (BioGRID) [PMID 33961781]; GALNT6 (IntAct/BioGRID) [PMID 28514442, 33961781]; GUCD1 (IntAct/BioGRID) [PMID 32296183]; OTX1 (IntAct/BioGRID) [PMID 32296183]; PMF1 (BioGRID) [PMID 33961781].